GO term: glycosaminoglycan catabolic process
Species: Xenopus tropicalis
Database: Gene Ontology annotations
Description: The chemical reactions and pathways resulting in the breakdown of glycosaminoglycans, any one of a group of linear polysaccharides composed of repeating disaccharide units.
Identifier: GO:0006027
Synonyms: glycosaminoglycan breakdown; glycosaminoglycan catabolism; glycosaminoglycan degradation
Parent terms: is a aminoglycan catabolic process; is a glycosaminoglycan metabolic process
Child terms with annotated genes: peptidoglycan catabolic process (5); hyaluronan catabolic process (6)
Aspect: biological process
Evidence codes: IBA biological aspect of ancestor

Genes annotated directly (1):
- sgsh (N-sulfoglucosamine sulfohydrolase): involved in, IBA

Further genes annotated to more specific terms (11):
- spam1 (sperm adhesion molecule 1 (PH-20 hyaluronidase, zona pellucida binding))
- hyal4 (hyaluronidase 4)
- gusb (glucuronidase beta)
- cemip2 (cell migration inducing hyaluronidase 2)
- hyal1 (hyaluronidase 1)
- LOC100485630 (lysozyme g)
- pglyrp1l (pglyrp1 protein like gene 1)
- pglyrp1 (peptidoglycan recognition protein 1)
- pglyrp2 (peptidoglycan recognition protein 2)
- lyg2 (lysozyme G-like 2)
- hyal2 (hyaluronidase 2)
